Defective enamel matrix
Homo sapiens, Enrichr library DisGeNET

Set type: genes associated with a disease
Resource: https://www.disgenet.org

Genes (42):
- OCRL (OCRL inositol polyphosphate-5-phosphatase)
- GJA1 (gap junction protein alpha 1)
- ATR (ATR checkpoint kinase)
- LAMB3 (laminin subunit beta 3)
- COG6 (component of oligomeric golgi complex 6)
- ERCC4 (ERCC excision repair 4, endonuclease catalytic subunit)
- PORCN (porcupine O-acyltransferase)
- CREBBP (CREB binding lysine acetyltransferase)
- OFD1 (OFD1 centriole and centriolar satellite protein)
- ITGB6 (integrin subunit beta 6)
- LONP1 (lon peptidase 1, mitochondrial)
- AIRE (autoimmune regulator)
- CLDN1 (claudin 1)
- STX16 (syntaxin 16)
- EP300 (EP300 lysine acetyltransferase)
- LAMC2 (laminin subunit gamma 2)
- KRT14 (keratin 14)
- GNAS (GNAS complex locus)
- PLEC (plectin)
- ITGB4 (integrin subunit beta 4)
- ROGDI (rogdi atypical leucine zipper)
- RUNX2 (RUNX family transcription factor 2)
- LAMA3 (laminin subunit alpha 3)
- FGFR3 (fibroblast growth factor receptor 3)
- ITGA6 (integrin subunit alpha 6)
- KCNJ2 (potassium inwardly rectifying channel subfamily J member 2)
- PCNT (pericentrin)
- VDR (vitamin D receptor)
- FLNB (filamin B)
- AMELX (amelogenin X-linked)
- ALDH3A2 (aldehyde dehydrogenase 3 family member A2)
- FGF10 (fibroblast growth factor 10)
- IFT122 (intraflagellar transport 122)
- AMBN (ameloblastin)
- FGFR2 (fibroblast growth factor receptor 2)
- PEX1 (peroxisomal biogenesis factor 1)
- COL7A1 (collagen type VII alpha 1 chain)
- NECTIN4 (nectin cell adhesion molecule 4)
- NF1 (neurofibromin 1)
- CYP27B1 (cytochrome P450 family 27 subfamily B member 1)
- GRHL2 (grainyhead like transcription factor 2)
- ODAPH (odontogenesis associated phosphoprotein)
